PDE socket cell
Caenorhabditis elegans, Alliance of Genome Resources curated wild-type expression

post-deirid socket cell.

Identifier: WBbt:0008421
Parent terms: is a socket cell
Child terms with annotated genes: PDEsoR (6); PDEsoL (6)

Genes expressed here (1):
- adt-2 (A disintegrin and metalloproteinase with thrombospondin motifs adt-2;Peptidase M12B domain-containing protein): (Nematoda Life Stage, in situ reporter) PMID:21256840

Further genes annotated to more specific terms (6):
- inx-12 (Innexin-12)
- ptr-10 (SSD domain-containing protein)
- tkr-1 (putative G-protein coupled receptor tkr-1)
- unc-129 (BMP-like protein unc-129)
- unc-53 (Adapter protein unc-53;Calponin-homology (CH) domain-containing protein)
- ztf-6 (Zinc finger protein ztf-6)
